# MP_DECREASED_ARGININE_LEVEL

Organism: Mus musculus
Source: MSigDB 2026.2.Mm, Mammalian Phenotype Ontology

reduction in the amount of arginine, an alpha-amino acid that is glycine in which the alpha- is substituted by a 3-guanidinopropyl group

Members (6):
- Hnf1a (HNF1 homeobox A)
- Oat (ornithine aminotransferase)
- Otc (ornithine transcarbamylase)
- Asl (argininosuccinate lyase)
- Ass1 (argininosuccinate synthetase 1)
- Bcs1l (BCS1 homolog, ubiquinol-cytochrome c reductase complex chaperone)

Exact source: MP:0030665
